Organism: Homo sapiens
Source: Enrichr library Tissue Protein Expression from ProteomicsDB
Set type: proteins with high abundance in a cell line or tissue by mass spectrometry
Resource: https://www.proteomicsdb.org/

Genes (301):
ABCA7, ABHD2, ADRB3, AK5, ALAS1, ALKAL2, ALPK1, ANAPC15, ANKRD36B, ANKRD42, ANTKMT, APH1A, ARL4C, ARMC3, ASB2, ATAD3C, B4GALNT1, B4GALNT3, B4GALT3, BARX2, BCAR3, BCL6, BCL7C, BMPR1A, BMPR1B,
BPIFB4, BRI3, BRWD3, BUB1, C15orf61, C1GALT1C1, C22orf39, C4orf46, CA7, CA9, CACNA1A, CACNA1F, CAMTA1, CASP9, CASR, CCDC117, CCDC71, CCNG1, CCP110, CDC25A, CDH4, CEBPA, CENPS, CEP15, CEP55,
CERCAM, CHIC2, CHST7, CKLF, CLXN, CNTN6, CPA6, CTDNEP1, DEPDC1B, DNASE1L3, DOCK8-AS1, DSG4, DTX2, DUSP21, ECD, EDNRB, EDRF1, EEF1AKMT2, EGR4, ELFN1, ELOVL6, ENTPD4, EPHA5, ERF, FAM181B,
FAM20C, FAM219A, FBXO11, FBXW12, FIRRM, FKBP6, FMN2, FRAS1, FREM1, FRMD5, GAL3ST1, GBA1, GFRA1, GLIPR1, GLRX2, GNB1L, GNRH2, GPRIN1, GRB10, HAUS3, HAUS6, HAVCR1, HCFC2, HDC, HILPDA,
HRCT1, ID1, ID2, ID3, IL13RA2, IL17RA, INSIG2, ISL1, JAG1, JOSD2, KBTBD2, KBTBD4, KBTBD6, KCNA7, KCNQ2, KCTD6, KDM4A, KIF17, KLHL17, KLHL22, KLHL31, L3MBTL1, LAPTM4B, LARP6, LCMT2,
LCOR, LDOC1, LEKR1, LIPG, LMO4, LRIG1, LRRC38, LRRC49, LRRC8E, LYPD1, LYSMD4, MED31, MFSD12, MICA, MID1IP1, MKRN3, MOSPD1, MRFAP1L1, MTRF1L, MUL1, MXD3, MYL12A, MYL12B, MYO3B, MYPN,
NDOR1, NGEF, NIPA1, NME9, NPHS1, NR2F1, ODF2, OLFML2A, ONECUT3, OR6C6, OSTM1, PABPC3, PADI3, PANX1, PARP16, PCBP4, PCDH10, PCDHGA5, PCDHGB4, PDE1C, PEDS1, PGBD2, PIGB, PIGH, PIGX,
PIP5KL1, PLCH2, PNRC1, POLD4, POLG2, POLL, POLN, POU3F1, PRDM4, PRMT7, PSMC3IP, RAB36, RAD51D, RAMP3, RBAK, RERGL, RFFL, RFX7, RHOBTB3, RHOJ, RMI2, RNASEK, RNF145, RNF157, RNGTT,
RORC, RTL1, RTL8A, RUSC1, SCMH1, SDHAF3, SECISBP2L, SERTAD4, SESN3, SFT2D1, SHC4, SIAH1, SKA1, SKA2, SLC25A30, SLC25A31, SLC25A33, SLC25A44, SLC2A6, SLC2A8, SLC35F2, SLC6A8, SLC9C2, SLCO3A1, SLIT3,
SMAD5, SOCS2, SOX13, SOX2, SOX3, SOX9, ST6GAL2, STC1, STIL, STXBP5L, SV2A, SYT7, TAF13, TAF1C, TAFAZZIN, TARM1, TATDN2, TBC1D9, TDRD5, TGFA, TIGD2, TIMM17A, TLCD3A, TLCD4, TMCC1,
TMCO5B, TMEM127, TMEM131L, TMEM151A, TMEM18, TMEM200A, TMEM218, TMUB2, TNFRSF10B, TOP3A, TOPORS, TPGS1, TRIM15, TRIM61, TRIT1, TSPYL3, TTBK1, TTC16, TUBGCP5, UBE2J2, ULBP3, USP3, USP31, USP41P, USPL1,
VOPP1, VPS13B, VWA3B, WDFY3, WDR41, XKR8, YBEY, YIPF2, ZBTB41, ZBTB49, ZDHHC12, ZDHHC18, ZDHHC6, ZMIZ2, ZMYND19, ZNF142, ZNF233, ZNF254, ZNF277, ZNF280C, ZNF549, ZNF574, ZNF579, ZNF624, ZNF679,
ZNF814

Gene list: U-251 MG cell
